Gene set: erbb2-erbb3 signaling pathway
Species: Homo sapiens
Database: Harmonizome dataset GO Biological Process Annotations 2015
Description: A series of molecular signals initiated by binding of a ligand to a ERBB3 receptor on the surface of a cell, followed by transmission of the signal by a heterodimeric complex of ERBB2 and ERBB3. ERBB2, which does not bind any known ligand, is activated through formation of a heterodimer with another ligand-activated ERBB family member such as ERBB3. ERBB3 also has impaired kinase activity and relies on ERBB2 for activation and signal transmission. (Gene Ontology, GO_0038133)
Link: http://amigo.geneontology.org/amigo/term/GO:0038133
Set type: biological process

Genes (1):
- MYOC (myocilin)
